TCF3/E2A 22897851 ChIP-Seq JUKARTE6-1 Human
Homo sapiens, Enrichr library ChEA 2022

Study: PMID:22897851
Set type: target genes near binding peaks of a transcription factor in ChIP experiments
Resource: https://maayanlab.cloud/chea3/

Genes (1501):
AADAT, ABCB6, ABCB7, ABCC1, ABCC11, ABCC12, ABLIM1, ABR, ACBD6, ACRV1, ACSL6, ACSS1, ACTG2, ACTR2, ACTR3C, ACVR1, ACVR1C, ACVR2A, ADAM29, ADAM32, ADAMTS16, ADAMTS19, ADAMTS20, ADARB1, ADCY8,
ADCYAP1, ADD3, ADI1, ADNP, ADRA1D, AGA, AGBL1, AGBL2, AGPAT3, AGPAT4, AGT, AHCTF1, AHDC1, AHI1, AKIRIN2, AKR7L, ALDH1B1, ALDH8A1, ALG10, ALG10B, ALLC, ALOX12, AMPD3, AMZ1, ANAPC4,
ANGPTL2, ANKRD1, ANKRD20A1, ANKRD33, ANO5, ANTXR1, AOAH, APBA2, APBB1IP, APC, API5, APIP, APOBEC3G, APOBEC4, ARAP2, ARB2A, AREG, ARF6, ARFGAP1, ARFGAP3, ARHGAP25, ARHGAP26, ARHGEF3, ARID5B, ARL11,
ARL6IP6, ARMC2, ARPP21, ARRDC4, ARSJ, ART3, ARV1, ASAH2, ASAP1, ASAP3, ASB18, ASCL1, ASCL2, ASMTL, ASPHD2, ATP2A3, ATP6V1A, ATP6V1C1, ATP6V1F, ATP8B1, ATP9A, ATXN10, AUTS2, B3GALT1, B3GAT1,
B4GALNT3, BACH2, BANF2, BBS7, BCAS3, BCKDHB, BCL11A, BCL11B, BCL2L14, BCOR, BCR, BEND4, BFSP1, BID, BLK, BLM, BMP7, BNC2, BNIP3L, BOK, BTBD3, BTD, BTG1, BTG3, BTN3A2,
BTRC, C1D, C1GALT1C1, C6, C8A, CA10, CA7, CAB39, CABIN1, CACNG3, CADM2, CALB1, CALM1, CALN1, CAND1, CAP2, CAPN8, CAPSL, CARM1, CARTPT, CASP14, CASS4, CAST, CBL, CBLB,
CBLN2, CBLN4, CBX2, CCDC141, CCDC68, CCDC69, CCDC80, CCL16, CCL2, CCL3L3, CCNDBP1, CCNL1, CCR4, CCR7, CCRL2, CCT8L2, CD180, CD1A, CD247, CD276, CD300LD, CD44, CD46, CD83, CD84,
CD99, CDA, CDC14B, CDC27, CDC42, CDC42BPA, CDC42EP2, CDH11, CDH16, CDH18, CDH2, CDH20, CDH4, CDH5, CDH6, CDH8, CDH9, CDHR3, CDK19, CDK6, CDK8, CDRT15, CDS1, CEBPD, CELF2,
CELF4, CELSR1, CEP192, CES1, CES2, CFH, CHAC2, CHD5, CHD7, CHD9, CHEK2, CHL1, CHRM3, CHRM5, CHRNE, CHST15, CHST2, CHST3, CKMT1B, CLCNKA, CLDN11, CLDN17, CLDN9, CLEC16A, CLIC6,
CLINT1, CLNK, CLPB, CLPTM1L, CLRN3, CLSTN2, CMC1, CMTM3, CMYA5, CNBD1, CNIH3, CNIH4, CNOT4, CNTNAP4, CNTNAP5, COBL, COG1, COG6, COL16A1, COL1A2, COL21A1, COL23A1, COL24A1, COL25A1, COL2A1,
COL4A1, COL6A3, COLEC12, COQ2, COX4I1, CPAMD8, CPLX1, CPLX2, CPNE2, CPNE5, CPVL, CPXCR1, CRADD, CRB1, CRBN, CREB5, CREBBP, CRIM1, CRY1, CSF2, CSH1, CSK, CSMD3, CST2, CST7,
CST9L, CTNNB1, CTSO, CTTN, CTTNBP2NL, CTXN3, CUL2, CUL4A, CUX1, CWH43, CXADR, CXCL1, CXCL12, CXCR6, CXXC5, CYB5B, CYCS, CYLD, CYP2E1, CYP2R1, DAB2, DACH1, DAD1, DAOA, DCAF6,
DCLK3, DCN, DCP1A, DCP2, DCT, DCTN4, DDC, DDHD1, DDR1, DDX10, DDX18, DDX47, DDX60, DDX60L, DEFB115, DEFB134, DENND1B, DEPDC1B, DFFB, DGCR6L, DGKG, DGKZ, DHRS2, DHRS7B, DHX16,
DHX32, DIAPH1, DIO2, DIRAS2, DIS3L2, DKK1, DLEU7, DLG1, DLG2, DLGAP2, DMAP1, DNAH14, DNAH7, DNAJB6, DNAJC15, DNM3, DNTT, DNTTIP2, DPF3, DPP6, DPY19L2, DPYD, DPYSL5, DRD1, DRD5,
DSCAM, DSEL, DSTYK, DTD1, DUOX1, DUX4, DYNLL1, DYNLRB2, DYRK1A, EDEM1, EDN2, EEA1, EEF1E1, EEF2K, EEPD1, EGFLAM, EHF, EHHADH, EIF4G3, ELF3, ELK3, ELMO1, ELMO2, EMB, EMILIN2,
EMX1, EN1, ENC1, ENHO, ENO1, ENPEP, ENPP7, ENSA, EPAS1, EPB41L5, EPHA3, EPHA5, EPHA7, EPHB3, EPHX1, EPHX2, EPS15L1, ERBB4, EREG, ERGIC2, ERICH1, ERRFI1, ESM1, ESRRB, ESYT3,
ETS1, ETV4, ETV6, EVC, EVI5, EXOC2, EXOC4, EXOSC2, EXT1, EZH2, F13B, F2RL2, FABP5, FAF1, FAF2, FAM107B, FAM133B, FAM13A, FAM13C, FAM186A, FAM53B, FAM89A, FAM9C, FANCL, FANK1,
FAR2, FAT1, FBF1, FBLN1, FBLN2, FBP2, FBXO3, FBXO31, FBXO34, FBXW11, FBXW2, FBXW7, FCGBP, FEZ1, FGD2, FGD4, FGD5, FGF14, FGFR3, FHDC1, FHIT, FKBP4, FLNB, FLT1, FMN2,
FMO3, FN1, FNBP1L, FOSL2, FOXB1, FOXD1, FOXJ1, FOXN4, FOXO3, FOXP1, FOXP4, FRG1, FRYL, FSCB, FST, FYN, FZD2, GABRG2, GABRG3, GADD45B, GADL1, GAL, GALC, GALK1, GALNT1,
GALNT11, GALNT2, GALNT4, GALNT5, GALNT8, GAP43, GAPVD1, GAS1, GAS2, GAS7, GATA3, GATA5, GATA6, GATAD2A, GBE1, GCM1, GCOM1, GDAP1, GFRA1, GFRA2, GGA2, GHRH, GJA3, GK2, GLOD4,
GMCL1, GNG10, GNRH1, GOLGA6L10, GOLGA6L6, GOLGA8B, GORAB, GOT1L1, GPATCH2, GPATCH8, GPC4, GPC6, GPHN, GPR132, GPR139, GPR155, GPR174, GPR37, GPX2, GRB10, GRB2, GREB1, GRHL2, GRHPR, GRIA2,
GRIK2, GRIP1, GRK5, GRM3, GRPR, GRTP1, GSDMC, GTF3A, GYPB, GYPC, GZMM, H6PD, HABP2, HAND2, HAO1, HARBI1, HAUS3, HBEGF, HCN1, HCRTR1, HEMK2, HEPN1, HEY1, HHAT, HHIP,
HIC1, HINT1, HIVEP3, HK1, HLA-DMB, HLF, HMCN1, HMGA2, HMHB1, HNF1B, HNRNPD, HNRNPH1, HNRNPR, HOMER3, HOOK1, HOOK3, HOXD1, HPCAL1, HS6ST1, HTR2A, HTR7, HTRA3, ICA1, ICMT, IER3IP1,
IFI16, IFNG, IFNGR1, IGFBP3, IL12B, IL15, IL22RA2, IL23R, IL4, IL4R, IMPG1, INSC, INSL6, INTS2, INTU, IPO5, IQGAP2, IQSEC1, IRF1, IRS2, IRS4, IRX1, IRX3, IRX4, ISL2,
ISM1, ISX, ITCH, ITGA1, ITGA9, ITGB5, ITGB8, ITIH1, ITLN2, ITPR1, ITPR2, JAG2, JAM3, JARID2, JPH2, JPH3, JUN, KBTBD11, KBTBD12, KCNA5, KCNIP2, KCNJ12, KCNJ2, KCNJ6, KCNK1,
KCNK2, KCNMA1, KCNN2, KCNT2, KCNU1, KCNV1, KCTD12, KDM1B, KDM2A, KDM4C, KDM5B, KHDRBS1, KHDRBS2, KHDRBS3, KIAA0513, KIAA1586, KIAA1958, KIF19, KIF1A, KIF26B, KIF2B, KIF4B, KIRREL3, KL, KLF15,
KLF5, KLHDC10, KLHDC7A, KLHL29, KPNA3, KRT222, KRT72, KRTAP19-8, LALBA, LAMB1, LAMP1, LANCL2, LARS2, LCE6A, LCORL, LCT, LDLRAP1, LEF1, LEFTY2, LELP1, LHX4, LILRA3, LILRB4, LIMA1, LIMS3,
LIN52, LINGO1, LINGO4, LMAN1, LMAN1L, LMO3, LMO4, LMO7, LOXHD1, LPGAT1, LPP, LRGUK, LRIG1, LRP12, LRRC1, LRRC37A2, LRRC55, LRRC69, LRRFIP1, LRRFIP2, LRRTM1, LSM3, LTBP2, LUZP2, LYZ,
LYZL2, LZTFL1, LZTS1, MAB21L2, MACROD1, MACROD2, MAEA, MAF, MAFA, MAFB, MAFK, MAN1A1, MAN1A2, MANBAL, MANEA, MANSC1, MAP1LC3C, MAP2, MAP3K2, MAP3K4, MAP3K5, MAP3K7, MAP4K4, MAP6, MAP6D1,
MAPRE3, MAS1, MAST2, MAST4, MAT2B, MBP, MBTPS1, MC4R, MCF2L, MCM2, MCOLN2, MCPH1, MCTP2, MDGA2, ME2, MED13L, MED15, MED4, MEF2D, MEX3A, MGAT5, MGMT, MICALL2, MITF, MIXL1,
MKKS, MKLN1, MKRN2, MMRN2, MN1, MND1, MNDA, MNS1, MOBP, MOCS1, MON1B, MON2, MORN3, MPHOSPH9, MPPED2, MREG, MRM1, MRO, MRPL37, MRPS9, MTA2, MTMR14, MTSS1, MTUS2, MUC4,
MX2, MYB, MYC, MYH15, MYO18B, MYO1B, MYO1G, MYOM2, NAALADL2, NAB1, NALCN, NANP, NAV1, NAV3, NBEAL2, NBPF3, NCAPG2, NCR2, NCS1, NDN, NDRG1, NDRG3, NDST3, NDUFA11, NDUFS5,
NDUFV2, NDUFV3, NECAB2, NEDD9, NEK11, NEK2, NES, NETO1, NEURL3, NEUROD2, NF1, NFAM1, NFASC, NFIA, NFIX, NFKBIZ, NGB, NGF, NHLRC3, NHSL1, NID2, NKAIN3, NKD1, NKD2, NKX2-6,
NLGN1, NLRP8, NMT2, NMUR2, NOC3L, NOG, NOL7, NPAS3, NPHP4, NPL, NPTX2, NPY, NQO1, NR0B2, NR2E3, NR3C1, NR3C2, NRG1, NRN1, NRP1, NT5DC3, NT5E, NT5M, NTM, NTRK2,
NUAK1, NUDT5, NUP210, NUP50, NUP54, OAT, OAZ2, OBSCN, OC90, OCA2, OCIAD1, ODF4, OLFM4, OR10G2, OR10H2, OR10H4, OR10J5, OR11H12, OR13F1, OR4A47, OR4A5, OR4D6, OR4E2, OR5AN1, ORM1,
OSBPL3, OSBPL5, OSBPL6, OSTF1, OTOP3, OTUD4, OTX2, P2RX1, P4HTM, PACS1, PAFAH2, PAH, PAPOLG, PAQR6, PAQR7, PARD3B, PARP4, PARVA, PAX5, PCBD1, PCDH20, PCDH9, PCGF5, PDCD1LG2, PDCD4,
PDCD6IP, PDCL3, PDE1C, PDE3B, PDE5A, PDE9A, PDLIM1, PDS5A, PDZK1, PELO, PEPD, PEX1, PEX2, PEX5L, PFDN1, PFKP, PGAM2, PGAP1, PGBD5, PGLYRP3, PHACTR3, PHF20L1, PHKB, PHTF1, PHYHD1,
PID1, PIGO, PIK3C2B, PIK3R1, PIP4K2A, PITPNM2, PIWIL1, PJA2, PKD1L3, PLA1A, PLA2G1B, PLA2G4C, PLCB1, PLCL1, PLCL2, PLD4, PLGLB1, PMP22, PMVK, PNPLA2, PNPT1, POC5, PODN, PODXL, POLQ,
POLR3K, POPDC2, POPDC3, POTEA, POTED, POTEH, POU3F1, PPARGC1A, PPFIA4, PPIAL4G, PPIH, PPP1R12B, PPP1R3B, PPP2R2D, PPP2R3A, PPP2R5C, PRAMEF19, PRDM1, PREX2, PRICKLE1, PRIM2, PRKCQ, PRKCZ, PRKD1, PRKRA,
PRL, PROK2, PROKR1, PROM1, PROP1, PRPF19, PRPF40B, PRPS1L1, PRR20B, PRSS1, PRSS55, PSD2, PSMG2, PTBP2, PTCHD1, PTGER2, PTGER4, PTGFR, PTGS1, PTK2B, PTK7, PTMA, PTP4A2, PTPRD, PTPRN2,
PTPRT, PTPRU, PTPRZ1, PTTG2, PURG, PXDN, PXDNL, PYROXD2, QRFPR, QSOX1, RAB11B, RAB11FIP4, RAB22A, RAB23, RAB32, RAB35, RAB3C, RAB3GAP2, RAB4A, RAB6C, RAB7A, RAB8B, RABGAP1L, RAD17, RAET1L,
RAG2, RAI14, RALGAPA2, RALGPS1, RAN, RAPGEF1, RAPH1, RASA2, RASD1, RASGEF1B, RASGRF1, RASGRF2, RASL11A, RBM20, RBPMS, RCAN2, RCC1, RCN1, RCOR1, RCOR2, RFX7, RGPD6, RGS10, RGS17, RGS18,
RGS6, RHBDL3, RHOBTB1, RHOBTB2, RHOC, RIC8B, RIMBP2, RIMS2, RLF, RMND5A, RNF144A, RNF152, RNF39, ROBO1, ROBO2, ROBO3, ROPN1, RORA, RPA1, RPL10A, RPL30, RPRD2, RPRM, RPS24, RPS29,
RPSA2, RRM2B, RRP1B, RRS1, RSL24D1, RTN4RL1, RTP2, RTP3, RTP4, RUFY1, RUMY1, RXRA, SAC3D1, SAMD4A, SAMD9, SATB1, SAXO6, SCAI, SCAMP1, SCGB1A1, SCGB2A1, SCHIP1, SCLT1, SCN4B, SCUBE1,
SDC2, SDK2, SEC13, SEC23B, SEC31A, SEC61A2, SECISBP2L, SEH1L, SEMA3A, SEMA6D, SENP7, SERGEF, SERINC5, SERPINA12, SERTAD2, SETD4, SEZ6L, SFRP2, SGCG, SGIP1, SGK1, SGMS2, SH2B2, SH2D2A, SH3RF1,
SHANK2, SHB, SHC2, SHE, SI, SIK3, SIM1, SIRPA, SIRT1, SIX1, SKI, SLA, SLAMF1, SLC10A2, SLC12A7, SLC14A2, SLC16A9, SLC1A4, SLC1A7, SLC22A23, SLC22A24, SLC22A9, SLC25A1, SLC25A13, SLC28A3,
SLC29A3, SLC30A10, SLC30A7, SLC34A2, SLC35B4, SLC36A4, SLC38A11, SLC38A8, SLC39A10, SLC46A2, SLC4A10, SLC6A15, SLC6A19, SLC6A9, SLC9A9, SLCO1B1, SLCO2B1, SLFN12L, SLIT1, SLIT2, SLIT3, SLITRK1, SLITRK5, SLITRK6, SMAD4,
SMAD7, SMARCC2, SMARCE1, SMOX, SNRK, SNRNP40, SNTB1, SNTG1, SNTG2, SNX16, SNX29, SNX8, SOAT1, SOCS1, SOCS6, SOD3, SORCS3, SOX14, SOX9, SP140L, SPATA19, SPATA24, SPATA7, SPATC1, SPATS1,
SPATS2, SPHK1, SPHKAP, SPIN4, SPINK4, SPNS3, SPOCD1, SPOCK1, SPP2, SPPL2B, SPRR2A, SPRR2F, SPRR3, SPRY1, SPRY4, SPSB1, SPTLC1, SRCIN1, SREBF1, SRGAP1, SRM, SRRM3, SRRM4, SSBP2, SSBP3,
SSH2, SST, ST3GAL1, ST3GAL3, ST3GAL4, ST3GAL5, ST7, STAG1, STARD13, STAT5A, STAT5B, STC1, STC2, STK10, STK17A, STK17B, STK3, STMN1, STOML3, STOX2, STRADA, STRN3, STT3B, SUCLA2, SULF2,
SULT1E1, SUPT3H, SV2B, SVIP, SYCP2, SYK, SYNE1, SYNGAP1, SYNM, SYNRG, SYT14, SYT6, TACC1, TACO1, TACSTD2, TAF8, TANC2, TANK, TARP, TASP1, TATDN2, TBC1D10B, TBC1D19, TBC1D5, TBR1,
TBX2, TBX20, TBX3, TCEA3, TCF20, TCF4, TCF7, TCHP, TCP11, TCTN1, TDRD7, TEAD1, TECRL, TERF2, TES, TFAP2D, TFCP2L1, TGFA, TGFB3, TGFBR2, TGIF2LX, TGOLN2, THEMIS, THOC1, THRAP3,
THRB, THSD7A, TIAM1, TJP1, TJP2, TLCD2, TLE1, TLE2, TLE4, TLK1, TLK2, TMC1, TMC3, TMCO1, TMCO5A, TMEM100, TMEM120B, TMEM131, TMEM132B, TMEM132C, TMEM135, TMEM158, TMEM161B, TMEM174, TMEM18,
TMEM184B, TMEM201, TMEM216, TMEM26, TMEM38B, TMEM39A, TMEM41A, TMEM53, TMEM65, TMEM9B, TMPO, TMPRSS9, TMT1A, TMX2, TNFAIP3, TNFRSF8, TNK2, TNP1, TNRC18, TOM1L1, TOMM6, TOP3B, TOR1AIP2, TOX, TOX3,
TP53BP2, TP63, TPCN2, TPK1, TPO, TPSD1, TRAPPC9, TRERF1, TRIB2, TRIM24, TRIM43B, TRIM48, TRIM55, TRIM62, TRIM8, TRIP13, TRIT1, TRPC1, TRPM3, TRPM4, TRPV3, TSHZ1, TSHZ2, TSN, TSPAN3,
TSPAN5, TTBK1, TTC13, TTC28, TTC39B, TTC7B, TTC8, TTK, TTLL1, TTLL7, TUBA1A, TWIST2, TYRP1, UBE2D3, UBE2E2, UBE2E3, UBE2Q2, UBE2S, UBE2U, UBE3A, UBE4B, UBL3, UBN2, UBTD2, UBXN2B,
UGT2B4, UNC119, UNC13C, UNC5CL, UNC5D, URB2, USH2A, USP12, USP14, USP33, UTP15, UTRN, VAC14, VAMP3, VANGL1, VAPB, VAV3, VAX1, VPS13A, VPS13C, VPS26B, VPS45, VPS4A, VRK1, VTI1A,
VWA5A, VWC2L, WDR1, WDR27, WDR37, WDR70, WDR72, WDSUB1, WIPF3, WNT11, WNT3, WNT5B, WSB1, WT1, WWOX, XIRP2, XKR3, XKR6, XKR7, XPNPEP1, XPR1, XRRA1, XYLT1, YJEFN3, YTHDF3,
YWHAZ, ZBED11, ZBTB1, ZBTB10, ZBTB17, ZBTB34, ZBTB43, ZBTB7A, ZBTB7C, ZBTB8B, ZC3H13, ZC3H15, ZC3H18, ZCCHC14, ZDHHC11, ZDHHC18, ZDHHC20, ZEB1, ZFAND3, ZHX3, ZMAT3, ZMAT4, ZMYM4, ZNF195, ZNF311,
ZNF468, ZNF474, ZNF507, ZNF555, ZNF562, ZNF573, ZNF578, ZNF595, ZNF600, ZNF608, ZNF609, ZNF629, ZNF644, ZNF700, ZNF706, ZNF716, ZNF717, ZNF736, ZNF808, ZNF836, ZSCAN20, ZSCAN21, ZSCAN23, ZXDA, ZXDC,
ZYG11A
